normal duration of mitotic anaphase
Schizosaccharomyces pombe, PomBase single-locus phenotype annotations

A cell cycle phenotype in which the duration of anaphase of mitosis normal (i.e. indistinguishable from wild type).

Identifier: FYPO:0004646
Synonyms: normal duration of anaphase during mitotic cell cycle; normal duration of mitotic anaphase during vegetative growth
Parent terms: is a normal mitotic cell cycle phase

Genes whose perturbation gives this phenotype (5):
- cbf11 (DNA-binding transcription factor, CBF1/Su(H)/LAG-1 family Cbf11): cbf11delta (deletion, microscopy) PMID:38780300
- blt1 (ubiquitin domain-like protein Blt1): blt1delta (deletion, microscopy) PMID:24790095; blt1delta (deletion, microscopy) PMID:31041892
- gef2 (RhoGEF Gef2): gef2delta (deletion, microscopy) PMID:31041892
- wee1 (protein kinase Wee1): wee1-50 (amino_acid_mutation, Not assayed or wild type, microscopy) PMID:2186047
- gef1 (RhoGEF for Cdc42 (Gef1)): gef1delta (deletion, microscopy) PMID:26941334
